# nucleolar ribonuclease P complex (GO:0005655)

Organism: Saccharomyces cerevisiae
Source: YeastEnrichr library GO Cellular Component 2018
Set type: genes annotated to a Gene Ontology cellular component

Genes (10):
POP1, POP3, POP4, POP5, POP6, POP7, POP8, RPP1, RPR2, SNM1
